microRNA set: positive regulation of lymphocyte migration (GO:2000403)
Species: Mus musculus
Database: miEAA, GO Annotations indirect mature

microRNAs (3):
- mmu-let-7b-5p
- mmu-miR-324-3p
- mmu-miR-34b-5p
